# ossifying fibromyxoid tumor

Organism: Homo sapiens
Source: Harmonizome dataset DISEASES Text-mining Gene-Disease Association Evidence Scores
Set type: disease
Association: gene-disease associations from automated text-mining of biomedical literature
Measurement: association by text-mining

Genes (18):
EP400 PHF1 B3GAT1 CREB3L2 SLC1A6 ENO2 NCAM1 ACTA1 MUC4 DES S100A8 AGO2 FUS SPP1 CD34 GFAP KRT7 MBP
